# kinked vibrissae

Organism: Rattus norvegicus
Source: Rat Genome Database, Mammalian Phenotype annotations

sharp bends in the stiff hairs that project from the face around the nose of most mammals, and which act as touch receptors

Genes whose perturbation gives this phenotype (1):
- Dsg4 (desmoglein 4): PMID:15617564

Identifier: MP:0001278
Synonyms: kinked contour hair; kinked sinus hair; kinked touch hair; kinked whiskers
Parent terms: is a abnormal vibrissa morphology
